MP:0001158 abnormal prostate gland morphology
Mus musculus, Enrichr library MGI Mammalian Phenotype 2017

Set type: genes associated with a phenotype

Genes (14):
- Akap12 (A kinase anchor protein 12)
- Eaf2 (ELL associated factor 2)
- Fgf10 (fibroblast growth factor 10)
- Fkbp4 (FK506 binding protein 4)
- Ing2 (inhibitor of growth family, member 2)
- Lhcgr (luteinizing hormone/choriogonadotropin receptor)
- Psap (prosaposin)
- Mxi1 (MAX interactor 1, dimerization protein)
- Nog (noggin)
- Pten (phosphatase and tensin homolog)
- Rarg (retinoic acid receptor, gamma)
- Rln1 (relaxin 1)
- Serpinf1 (serine (or cysteine) peptidase inhibitor, clade F, member 1)
- Sfrp1 (secreted frizzled-related protein 1)
